Organism: Homo sapiens
Source: Harmonizome dataset DisGeNET Gene-Disease Associations
Set type: disease
Association: gene-disease associations curated from genetic association studies
Measurement: genetic association by data aggregation from genome-wide association and other genetic association studies

Genes (280):
ABCB1, ABCC1, ACE, ADAM17, ADIPOQ, AHSA1, AIMP2, ALB, ALDH1A1, ALK, ANKRD36B, APC, AQP5, AQP8, AQP9, ARR3, ATF2, ATR, ATRX, AXIN2, BANF1, BCL2, BCL6, BCOR, BCR,
BIK, BMP6, BRD9, CASR, CAV1, CCNB3, CCND1, CD274, CD34, CD38, CD68, CD99, CDH1, CDK4, CDK9, CDKN1A, CDKN1B, CDKN2A, CDKN3, CFB, CIB1, CIC, CLDN7, CRABP1, CRK,
CSK, CTAG1A, CTAG1B, CTLA4, CTNNB1, CTSS, CX3CL1, CXADR, CXCL12, CXCL13, CXCL8, CXCL9, CXCR4, DECR1, DUSP6, DUX4, DYM, EGFR, EGR1, ELF3, ELK1, ENO2, EP300, EPHB2, ERBB2,
ERCC5, ERG, ESR1, ETFA, EWSR1, EZH2, EZR, F2, F2RL1, F5, FASLG, FGFR2, FLVCR1, FOLH1, FOXM1, FOXO1, FRMPD2, FXYD5, FZD10, GAB1, GDF6, GINS1, GLB1, GLO1, GRAP2,
GSK3B, HBA1, HBA2, HBB, HBG1, HBG2, HDAC9, HEATR3, HGF, HLA-A, HLA-C, HMGA1, HMGA2, HPSE, ICAM1, IDO1, IFNG, IGF1, IGF1R, IGF2, IL10, IL17A, IL1A, IL1B, IL5,
IL6, INHA, ITGB2, KCNH4, KCNH8, KDM2B, KIDINS220, KIT, KLHL34, KRT19, KRT7, LBH, LBR, MAGEA1, MAGEA4, MAP2K7, MAPK1, MAPK14, MAPK3, MAPK8, MB, MBD2, MCM7, MDK, MDM2,
MDM4, MED1, MET, MIB1, MIF, MKI67, MLH1, MLLT10, MMP14, MMP2, MMP3, MMP9, MSH3, MSLN, MTHFR, MUC1, MUC4, MYCN, NANS, NCOA3, NEDD4, NES, NFKB1, NGDN, NKX2-2,
NME1, NR1I3, NR4A3, NUPR1, OAT, PAEP, PAX2, PAX3, PAX7, PAX8, PC, PCNA, PDCD1, PDGFRA, PDGFRB, PDZD4, PIAS4, PIEZO1, PIK3CA, PIK3CB, PIK3CD, PIK3CG, PLK1, PLS3, PMCH,
POLDIP2, PPRC1, PRAME, PRKAR1A, PRM3, PROM1, PTEN, PTGS2, PTN, PTPN1, PUF60, PWWP3B, RAC1, RAD23B, RASAL3, RASSF1, RBBP8, RBP4, REPS2, RNF19A, RPL34, S100A4, SALL2, SELE, SHCBP1,
SIRT1, SIRT2, SLC12A3, SLC12A9, SLC3A1, SLC6A4, SMARCA1, SMARCA2, SMARCB1, SMN1, SMN2, SMUG1, SNAI1, SNAP23, SOX10, SOX2, SPG7, SRC, SS18, SS18L1, SS18L2, SSX1, SSX2, SSX2B, SSX3,
SSX4, STAT3, STAT6, SYCP1, SYP, SYT1, TAFAZZIN, TAGLN, TAP1, TBC1D25, TFPI, TGFB1, THBD, TLE1, TLR3, TNF, TNFSF13, TNFSF13B, TP53, TRIM13, TSPAN31, TSPYL2, USP6, VAMP3, VCAM1,
VEGFA, VIM, VTCN1, YBX1, ZNF654

Gene list: Synovial Sarcoma
A synovium cancer which develops in the synovial membrane of the joints. (Human Disease Ontology, DOID_5485)
Link: https://www.disgenet.org/browser/0/1/0/C0039101
